Organism: Homo sapiens
Source: Human Reference Atlas ASCT+B tables
Organ: allen brain
References: Siletti, Kimberly et al. 2022. "Transcriptomic diversity of cell types across the adult human brain." bioRxiv. https://doi.org/10.1101/2022.10.12.511898; https://doi.org/10.1101/2022.10.12.511898

Gene markers (3):
AC004538.3, BHLHE22, RP11-142C4.6

Cell type: CA13_180, allen brain
Located in: hippocampal gyrus (formation)
